C-acetyltransferase activity
Gallus gallus, Gene Ontology annotations

Catalysis of the transfer of an acetyl group to a carbon atom on the acceptor molecule.

Identifier: GO:0016453
Parent terms: is a acetyltransferase activity
Child terms with annotated genes: acetyl-CoA C-acetyltransferase activity (5); glycine C-acetyltransferase activity (1)
Aspect: molecular function
Evidence codes: IEA electronic annotation

Genes annotated directly (1):
- ACAT1 (acetyl-CoA acetyltransferase 1): enables, IEA

Further genes annotated to more specific terms (5):
ACAA1, GCAT, HADHB, ACAT2, ACAA2
